Relations of Homo sapiens THEMIS2 in curated interaction databases, through Pathway Commons

THEMIS2 interacts with EIF4E3 (IntAct/BioGRID) [PMID 26186194, 28514442, 33961781]; HSPB2 (IntAct/BioGRID) [PMID 26465331]; NOTCH2NLA (IntAct/BioGRID) [PMID 25416956, 31515488].